Organism: Drosophila melanogaster
Source: Gene Ontology annotations
Aspect: molecular function
Evidence codes: IBA biological aspect of ancestor; IEA electronic annotation; ISS sequence or structural similarity

Genes annotated directly (3):
- CG5122 (uncharacterized protein): enables, IBA
- CG5265 (uncharacterized protein): enables, ISS; IBA
- CRAT: enables, IEA; IBA; ISS PMID:22758915

GO term: carnitine O-acetyltransferase activity
Catalysis of the reaction: acetyl-CoA + carnitine = (R)-O-acetylcarnitine + CoA.
Identifier: GO:0004092
Parent terms: is a carnitine O-acyltransferase activity; is a O-acetyltransferase activity
